GO term: pyruvate fermentation to ethanol
Species: Candida parapsilosis CDC317
Database: Gene Ontology annotations
Description: The anaerobic chemical reactions and pathways resulting in the breakdown of pyruvate into ethanol and carbon dioxide (CO2).
Identifier: GO:0019655
Synonyms: ethanol fermentation; glucose fermentation to ethanol
Parent terms: is a ethanol metabolic process; is a pyruvate fermentation
Aspect: biological process
Evidence codes: IEA electronic annotation

Genes annotated directly (1):
- ADH1 (Adh1p): acts upstream of or within, IEA
